Curated Gene Ontology annotations of one organism
Evidence codes: IDA direct assay; IPI physical interaction

host cell cytosol (cellular component, GO:0044164)
- BR1 (Nuclear shuttle protein): located in, IDA PMID:19112492

host cell nucleus (cellular component, GO:0042025)
- BR1: located in, IDA PMID:19112492

rolling circle single-stranded viral DNA replication (biological process, GO:0039684)
- AC1 (Replication-associated protein): involved in, IDA PMID:9092519
- AC3 (Replication enhancer protein): involved in, IDA PMID:16014949

protein binding (molecular function, GO:0005515)
- AC2 (Transcriptional activator protein): enables, IPI with UniProtKB:Q8GZB6 PMID:26344546; enables, IPI with UniProtKB:Q96703 PMID:26344546

Organism: Tomato golden mosaic virus-Yellow vein
